3-oxo-dodecanoyl-homoserine lactone (C12)
Therapeutic Target Database, preclinical target



Drugs by highest clinical status
Preclinical: RS2-1G9
